Disease: Hemangiosarcoma
Species: Homo sapiens
Database: Comparative Toxicogenomics Database
Identifier: MESH:D006394

Marker or mechanism genes (17):
- TP53 (tumor protein p53): PMID 10930038, 13678655, 20737008
- KRAS (KRas proto-oncogene, GTPase): PMID 10930038, 12211074, 13678655, 20737008
- CTNNB1 (catenin beta 1): PMID 13678655
- KDR (kinase insert domain receptor): PMID 17569031
- CCND1 (cyclin D1): PMID 17569031
- VEGFA (vascular endothelial growth factor A): PMID 17569031
- GJA4 (gap junction protein alpha 4): PMID 17569031
- MYC (MYC proto-oncogene, bHLH transcription factor): PMID 17569031
- COL18A1 (collagen type XVIII alpha 1 chain): PMID 17569031
- PTPRB (protein tyrosine phosphatase receptor type B): PMID 24633157
- VEGFC (vascular endothelial growth factor C): PMID 17569031
- JUN (Jun proto-oncogene, AP-1 transcription factor subunit): PMID 17569031
- ANGPT2 (angiopoietin 2): PMID 17569031
- PLCG1 (phospholipase C gamma 1): PMID 24633157
- HRAS (HRas proto-oncogene, GTPase): PMID 10930038
- FLT1 (fms related receptor tyrosine kinase 1): PMID 17569031
- TEK (TEK receptor tyrosine kinase): PMID 17569031

Therapeutic target genes (1):
- CSF3 (colony stimulating factor 3): PMID 9774950
